# Sporulating_cell

Organism: Homo sapiens
Source: Enrichr library Jensen TISSUES
Set type: genes or proteins expressed in a tissue or cell type
Resource: http://tissues.jensenlab.org/

Genes (10):
CLC, CLPX, EXOC4, KCNIP4, MED27, METTL3, PDHB, PSD, SEPTIN1, VARS2
